# Kdm4c (lysine (K)-specific demethylase 4C)

Organism: Mus musculus
Source: TransmiR v3, ChIP-seq

Level 1: binding at a predicted promoter (141):
mmu-let-7i mmu-mir-101c mmu-mir-106b mmu-mir-107 mmu-mir-1190 mmu-mir-1199 mmu-mir-12180 mmu-mir-12186 mmu-mir-12187 mmu-mir-12188 mmu-mir-12191 mmu-mir-12193 mmu-mir-12194 mmu-mir-12197 mmu-mir-12200 mmu-mir-12202 mmu-mir-12203 mmu-mir-12205 mmu-mir-12206 mmu-mir-122b mmu-mir-124b mmu-mir-126a mmu-mir-1271 mmu-mir-135b mmu-mir-137
mmu-mir-138-2 mmu-mir-143 mmu-mir-145a mmu-mir-146b mmu-mir-15b mmu-mir-16-2 mmu-mir-185 mmu-mir-187 mmu-mir-1901 mmu-mir-191 mmu-mir-1938 mmu-mir-193b mmu-mir-1942 mmu-mir-1945 mmu-mir-1946b mmu-mir-1956 mmu-mir-1968 mmu-mir-1970b mmu-mir-1970c mmu-mir-204 mmu-mir-205 mmu-mir-218-1 mmu-mir-219a-1 mmu-mir-219b mmu-mir-21a
mmu-mir-25 mmu-mir-26b mmu-mir-301a mmu-mir-3064 mmu-mir-3069 mmu-mir-3075 mmu-mir-3077 mmu-mir-3083b mmu-mir-3086 mmu-mir-3108 mmu-mir-330 mmu-mir-339 mmu-mir-342 mmu-mir-3473c mmu-mir-3572 mmu-mir-365-1 mmu-mir-378c mmu-mir-3964 mmu-mir-425 mmu-mir-466f-4 mmu-mir-466j mmu-mir-486a mmu-mir-488 mmu-mir-5098 mmu-mir-5103
mmu-mir-5104b mmu-mir-5119 mmu-mir-5123 mmu-mir-5126 mmu-mir-5130 mmu-mir-5135 mmu-mir-5136 mmu-mir-5615-1 mmu-mir-5620 mmu-mir-5627 mmu-mir-6236 mmu-mir-6369 mmu-mir-6372 mmu-mir-6374 mmu-mir-6546 mmu-mir-688 mmu-mir-6896 mmu-mir-6917 mmu-mir-6921 mmu-mir-6922 mmu-mir-6929 mmu-mir-695 mmu-mir-6951 mmu-mir-6978 mmu-mir-6990
mmu-mir-6994 mmu-mir-6995 mmu-mir-7000 mmu-mir-701 mmu-mir-7011 mmu-mir-7012 mmu-mir-7022 mmu-mir-7023 mmu-mir-7025 mmu-mir-7040 mmu-mir-7044 mmu-mir-7048 mmu-mir-7055 mmu-mir-7073 mmu-mir-7080 mmu-mir-7085 mmu-mir-7088 mmu-mir-709 mmu-mir-713 mmu-mir-7235 mmu-mir-7239 mmu-mir-7578 mmu-mir-760 mmu-mir-762 mmu-mir-763
mmu-mir-7655 mmu-mir-7669 mmu-mir-7673 mmu-mir-7676-1 mmu-mir-7b mmu-mir-804 mmu-mir-8091 mmu-mir-8105 mmu-mir-8109 mmu-mir-8114 mmu-mir-8120 mmu-mir-873a mmu-mir-876 mmu-mir-93 mmu-mir-9769 mmu-mir-9b-3

Level 2: binding at a promoter supported by high-throughput data (333):
mmu-let-7g, mmu-mir-101a, mmu-mir-101b, mmu-mir-103-1, mmu-mir-103-2, mmu-mir-1249, mmu-mir-128-1, mmu-mir-1291, mmu-mir-1306, mmu-mir-139, mmu-mir-140, mmu-mir-147, mmu-mir-148a, mmu-mir-149, mmu-mir-151, mmu-mir-153, mmu-mir-155, mmu-mir-1839, mmu-mir-1843a, mmu-mir-1843b, mmu-mir-186, mmu-mir-188, mmu-mir-1892, mmu-mir-1893, mmu-mir-1896,
mmu-mir-1898, mmu-mir-1902, mmu-mir-1927, mmu-mir-1929, mmu-mir-1930, mmu-mir-1931, mmu-mir-1933, mmu-mir-193a, mmu-mir-1943, mmu-mir-1947, mmu-mir-1948, mmu-mir-1950, mmu-mir-1951, mmu-mir-1955, mmu-mir-1958, mmu-mir-1960, mmu-mir-1962, mmu-mir-1964, mmu-mir-1966, mmu-mir-1967, mmu-mir-1981, mmu-mir-1983, mmu-mir-1b, mmu-mir-207, mmu-mir-218-2,
mmu-mir-219c, mmu-mir-23b, mmu-mir-24-1, mmu-mir-26a-2, mmu-mir-27b, mmu-mir-2861, mmu-mir-28a, mmu-mir-28c, mmu-mir-29b-2, mmu-mir-29c, mmu-mir-3057, mmu-mir-3058, mmu-mir-3060, mmu-mir-3061, mmu-mir-3066, mmu-mir-3067, mmu-mir-3081, mmu-mir-3082, mmu-mir-3084-1, mmu-mir-3084-2, mmu-mir-3087, mmu-mir-3088, mmu-mir-3092, mmu-mir-3094, mmu-mir-3095,
mmu-mir-3097, mmu-mir-30a, mmu-mir-30c-1, mmu-mir-30c-2, mmu-mir-30d, mmu-mir-30e, mmu-mir-31, mmu-mir-3101, mmu-mir-3103, mmu-mir-3106, mmu-mir-3109, mmu-mir-32, mmu-mir-320, mmu-mir-331, mmu-mir-340, mmu-mir-345, mmu-mir-3473a, mmu-mir-3473d, mmu-mir-3473e, mmu-mir-3473f, mmu-mir-3473g, mmu-mir-3474, mmu-mir-350, mmu-mir-3569, mmu-mir-3618,
mmu-mir-362, mmu-mir-3960, mmu-mir-3967, mmu-mir-423, mmu-mir-455, mmu-mir-486b, mmu-mir-489, mmu-mir-491, mmu-mir-500, mmu-mir-501, mmu-mir-5046, mmu-mir-5100, mmu-mir-5101, mmu-mir-5106, mmu-mir-5113, mmu-mir-5122, mmu-mir-5128, mmu-mir-5131, mmu-mir-5133, mmu-mir-5134, mmu-mir-532, mmu-mir-546, mmu-mir-5616, mmu-mir-5617, mmu-mir-5618,
mmu-mir-5619, mmu-mir-5621, mmu-mir-5623, mmu-mir-5624, mmu-mir-5625, mmu-mir-5709, mmu-mir-5710, mmu-mir-574, mmu-mir-6241, mmu-mir-6335, mmu-mir-6345, mmu-mir-6353, mmu-mir-6359, mmu-mir-6371, mmu-mir-6391, mmu-mir-6400, mmu-mir-6402, mmu-mir-6407, mmu-mir-6418, mmu-mir-6516, mmu-mir-653, mmu-mir-6538, mmu-mir-6539, mmu-mir-6541, mmu-mir-664,
mmu-mir-678, mmu-mir-686, mmu-mir-687, mmu-mir-6897, mmu-mir-6898, mmu-mir-6900, mmu-mir-6901, mmu-mir-6902, mmu-mir-6904, mmu-mir-6905, mmu-mir-6907, mmu-mir-6909, mmu-mir-6911, mmu-mir-6912, mmu-mir-6913, mmu-mir-6914, mmu-mir-6915, mmu-mir-6916, mmu-mir-6919, mmu-mir-692-1, mmu-mir-6920, mmu-mir-6925, mmu-mir-6926, mmu-mir-6928, mmu-mir-693,
mmu-mir-6930, mmu-mir-6931, mmu-mir-6932, mmu-mir-6933, mmu-mir-6937, mmu-mir-6938, mmu-mir-6939, mmu-mir-694, mmu-mir-6940, mmu-mir-6941, mmu-mir-6942, mmu-mir-6943, mmu-mir-6945, mmu-mir-6946, mmu-mir-6947, mmu-mir-6948, mmu-mir-6952, mmu-mir-6953, mmu-mir-6954, mmu-mir-6955, mmu-mir-6958, mmu-mir-6959, mmu-mir-6962, mmu-mir-6963, mmu-mir-6964,
mmu-mir-6965, mmu-mir-6966, mmu-mir-6967-1, mmu-mir-697, mmu-mir-6970, mmu-mir-6971, mmu-mir-6973b, mmu-mir-6976, mmu-mir-6979, mmu-mir-698, mmu-mir-6984, mmu-mir-6985, mmu-mir-6986, mmu-mir-6988, mmu-mir-6989, mmu-mir-6991, mmu-mir-6992, mmu-mir-6993, mmu-mir-6997, mmu-mir-6998, mmu-mir-6999, mmu-mir-700, mmu-mir-7002, mmu-mir-7003, mmu-mir-7006,
mmu-mir-7008, mmu-mir-7009, mmu-mir-7013, mmu-mir-7015, mmu-mir-7016, mmu-mir-7017, mmu-mir-7019, mmu-mir-702, mmu-mir-7020, mmu-mir-7021, mmu-mir-7024, mmu-mir-7026, mmu-mir-7027, mmu-mir-7028, mmu-mir-7029, mmu-mir-7030, mmu-mir-7031, mmu-mir-7032, mmu-mir-7033, mmu-mir-7034, mmu-mir-7036b, mmu-mir-7037, mmu-mir-7038, mmu-mir-7039, mmu-mir-704,
mmu-mir-7041, mmu-mir-7042, mmu-mir-7046, mmu-mir-7047, mmu-mir-705, mmu-mir-7052, mmu-mir-7056, mmu-mir-7057, mmu-mir-7060, mmu-mir-7061, mmu-mir-7063, mmu-mir-7064, mmu-mir-7065, mmu-mir-7068, mmu-mir-7069, mmu-mir-7070, mmu-mir-7071, mmu-mir-7074, mmu-mir-7075, mmu-mir-7077, mmu-mir-7078, mmu-mir-7081, mmu-mir-7083, mmu-mir-7084, mmu-mir-7087,
mmu-mir-7089, mmu-mir-7090, mmu-mir-7115, mmu-mir-7116, mmu-mir-7117, mmu-mir-7119, mmu-mir-719, mmu-mir-721, mmu-mir-7212, mmu-mir-7219, mmu-mir-7224, mmu-mir-7225, mmu-mir-7231, mmu-mir-7237, mmu-mir-744, mmu-mir-761, mmu-mir-7646, mmu-mir-7647, mmu-mir-7648, mmu-mir-7650, mmu-mir-7651, mmu-mir-7652, mmu-mir-7654, mmu-mir-7657, mmu-mir-7658,
mmu-mir-7659, mmu-mir-7660, mmu-mir-7663, mmu-mir-7664, mmu-mir-7665, mmu-mir-7666, mmu-mir-7667, mmu-mir-7670, mmu-mir-7672, mmu-mir-7674, mmu-mir-7675, mmu-mir-7677, mmu-mir-7682, mmu-mir-7a-1, mmu-mir-8090, mmu-mir-8092, mmu-mir-8093, mmu-mir-8095, mmu-mir-8097, mmu-mir-8098, mmu-mir-8101, mmu-mir-8102, mmu-mir-8103, mmu-mir-8104, mmu-mir-8106,
mmu-mir-8107, mmu-mir-8108, mmu-mir-8112, mmu-mir-8118, mmu-mir-872, mmu-mir-877, mmu-mir-879, mmu-mir-9768
